# Joubert syndrome with ocular defect ORPHA:220493

Organism: Homo sapiens
Source: Enrichr library Orphanet Augmented 2021
Set type: genes associated with a disease
Resource: http://www.orphadata.org/

Genes (105):
- AHI1 (Abelson helper integration site 1)
- ALMS1 (ALMS1 centrosome and basal body associated protein)
- ANAPC1 (anaphase promoting complex subunit 1)
- ANKRD26 (ankyrin repeat domain 26)
- BAZ1B (bromodomain adjacent to zinc finger domain 1B)
- BBS7 (Bardet-Biedl syndrome 7)
- BCLAF1 (BCL2 associated transcription factor 1)
- BMS1 (BMS1 ribosome biogenesis factor)
- C5orf34 (chromosome 5 open reading frame 34)
- CAND1 (cullin associated and neddylation dissociated 1)
- CAPRIN1 (cell cycle associated protein 1)
- CCDC138 (coiled-coil domain containing 138)
- CCDC14 (coiled-coil domain containing 14)
- CCP110 (centriolar coiled-coil protein 110)
- CEP120 (centrosomal protein 120)
- CEP290 (centrosomal protein 290)
- CEP41 (centrosomal protein 41)
- CEP78 (centrosomal protein 78)
- CEP97 (centrosomal protein 97)
- CHD4 (chromodomain helicase DNA binding protein 4)
- CKAP5 (cytoskeleton associated protein 5)
- CPAP (centrosome assembly and centriole elongation protein)
- CPSF6 (cleavage and polyadenylation specific factor 6)
- DDX42 (DEAD-box helicase 42)
- DHX9 (DExH-box helicase 9)
- DROSHA (drosha ribonuclease III)
- EFCAB7 (EF-hand calcium binding domain 7)
- ELP1 (elongator acetyltransferase complex subunit 1)
- EPRS1 (glutamyl-prolyl-tRNA synthetase 1)
- EXOSC10 (exosome component 10)
- FAM161A (FAM161 centrosomal protein A)
- FKTN (fukutin)
- GEMIN5 (gem nuclear organelle associated protein 5)
- GTF2I (general transcription factor IIi)
- GTF3C3 (general transcription factor IIIC subunit 3)
- GTF3C4 (general transcription factor IIIC subunit 4)
- HEATR1 (HEAT repeat containing 1)
- HLTF (helicase like transcription factor)
- HNRNPDL (heterogeneous nuclear ribonucleoprotein D like)
- HNRNPR (heterogeneous nuclear ribonucleoprotein R)
- HNRNPU (heterogeneous nuclear ribonucleoprotein U)
- HSP90AB1 (heat shock protein 90 alpha family class B member 1)
- IARS1 (isoleucyl-tRNA synthetase 1)
- ICE1 (interactor of little elongation complex ELL subunit 1)
- IFT80 (intraflagellar transport 80)
- ILF3 (interleukin enhancer binding factor 3)
- INPP5E (inositol polyphosphate-5-phosphatase E)
- INTS2 (integrator complex subunit 2)
- IPO5 (importin 5)
- IPO9 (importin 9)
- KIAA0753 (KIAA0753)
- LARS1 (leucyl-tRNA synthetase 1)
- LRPPRC (leucine rich pentatricopeptide repeat containing)
- MATR3 (matrin 3)
- MKS1 (MKS transition zone complex subunit 1)
- MSH2 (mutS homolog 2)
- MTREX (Mtr4 exosome RNA helicase)
- NAA25 (N-alpha-acetyltransferase 25, NatB auxiliary subunit)
- NCBP1 (nuclear cap binding protein subunit 1)
- NSD2 (nuclear receptor binding SET domain protein 2)
- NUCKS1 (nuclear casein kinase and cyclin dependent kinase substrate 1)
- NUP133 (nucleoporin 133)
- NUP155 (nucleoporin 155)
- NUP188 (nucleoporin 188)
- NUP205 (nucleoporin 205)
- ODF2 (outer dense fiber of sperm tails 2)
- PAXBP1 (PAX3 and PAX7 binding protein 1)
- PDS5A (PDS5 cohesin associated factor A)
- PGBD1 (piggyBac transposable element derived 1)
- POLA1 (DNA polymerase alpha 1, catalytic subunit)
- POLR3A (RNA polymerase III subunit A)
- PRKDC (protein kinase, DNA-activated, catalytic subunit)
- PRPF8 (pre-mRNA processing factor 8)
- PTPDC1 (protein tyrosine phosphatase domain containing 1)
- RAD54B (RAD54 homolog B)
- RBMX (RNA binding motif protein X-linked)
- RPGRIP1L (RPGRIP1 like)
- RRP1B (ribosomal RNA processing 1B)
- SF3B3 (splicing factor 3b subunit 3)
- SMARCAD1 (SNF2 related chromatin remodeling ATPase with DExD box 1)
- SMC2 (structural maintenance of chromosomes 2)
- SNRNP200 (small nuclear ribonucleoprotein U5 subunit 200)
- SSRP1 (structure specific recognition protein 1)
- SUGP2 (SURP and G-patch domain containing 2)
- SUPT16H (SPT16 homolog, facilitates chromatin remodeling subunit)
- TCERG1 (transcription elongation regulator 1)
- TMEM237 (transmembrane protein 237)
- TOPBP1 (DNA topoisomerase II binding protein 1)
- TP53BP1 (tumor protein p53 binding protein 1)
- TPR (translocated promoter region, nuclear basket protein)
- TRMT11 (tRNA methyltransferase 11)
- U2SURP (U2 snRNP associated SURP domain containing)
- UBA2 (ubiquitin like modifier activating enzyme 2)
- UTP20 (UTP20 small subunit processome component)
- WDR27 (WD repeat domain 27)
- WDR35 (WD repeat domain 35)
- XPO1 (exportin 1)
- XPO5 (exportin 5)
- XPOT (exportin for tRNA)
- ZKSCAN2 (zinc finger with KRAB and SCAN domains 2)
- ZMYM3 (zinc finger MYM-type containing 3)
- ZNF286A (zinc finger protein 286A)
- ZNF473 (zinc finger protein 473)
- ZNF507 (zinc finger protein 507)
- ZNF510 (zinc finger protein 510)
